Organism: Caenorhabditis elegans
Source: WormEnrichr library GO Biological Process GeneRIF Predicted zscore
Set type: genes predicted for the term from their co-expression with genes already linked to it

Genes (200):
dgk-5 npr-7 snt-1 pde-1 drn-1 unc-2 kin-1 unc-43 unc-79 tpa-1 lim-9 nep-11 unc-13 sul-2 frm-3 grk-2 tag-180 F54G2.1 fmil-1 unc-73 T28D6.5 syg-1 VM106R.1 trp-2 gbb-2
plc-1 trk-1 K09E9.4 egl-8 daf-37 cccp-1 qui-1 lgc-46 H11E01.3 clh-2 nep-2 olrn-1 lge-1 glc-3 aex-3 kcc-2 dyn-1 gpa-7 jip-1 unc-1 unc-10 daf-5 Y47A7.2 lev-10 F32B5.7
jph-1 nssp-70 jnk-1 B0198.3 amt-3 sad-1 T12A7.2 lgc-39 tom-1 ida-1 ZK265.7 F54C9.7 ubc-17 ckr-2 pll-1 dlk-1 nep-21 lin-14 sipa-1 unc-18 pkc-1 kvs-3 cah-6 dop-2 F19C6.3
ptp-3 rgs-6 nrsn-1 pitp-1 shl-1 ncx-4 hda-4 tmc-1 tax-6 twk-39 arcp-1 gfrl-1 F10E7.9 saeg-1 unc-31 ccb-1 klp-4 kin-2 ilcr-1 unc-41 T28D6.4 rimb-1 Y54G2A.26 W05H12.1 unc-14
mfsd-6 tba-5 H10E21.5 nep-26 pghm-1 pde-3 pdfr-1 egl-10 aat-5 C34F6.10 nrx-1 zfh-2 unc-104 egl-21 inx-1 DH11.5 ZC581.9 lad-2 K05F1.6 flp-1 cha-1 mpz-1 xbx-5 clip-1 atln-2
cdka-1 prhg-1 mig-39 Y64G10A.7 seb-3 slo-2 eat-4 glt-4 mec-1 cab-1 rbf-1 hif-1 slo-1 C03H5.6 F21D12.3 sta-1 unc-80 ZK721.3 lec-3 unc-7 unc-36 pde-4 tbc-16 cfi-1 gbb-1
gpcp-1 max-1 dgk-1 dmsr-1 cpna-5 unc-53 twk-2 mca-3 marc-5 unc-77 gar-2 gar-1 cest-19 ptl-1 T23F2.2 acy-2 mgl-3 unc-9 kcnl-1 dmsr-8 ncs-2 egl-2 dop-5 lgc-56 unc-64
C26D10.6 cla-1 madd-4 dgk-3 tyra-3 abts-3 rab-3 unc-103 unc-16 lfi-1 rhgf-1 camt-1 glb-25 F28E10.1 tbc-8 lgc-50 frm-8 bug-1 nhr-157 syd-1 egl-19 nca-2 ubc-21 mgl-2 rpy-1

Set: positive regulation of neurotransmitter transport (GO:0051590)
